# apoptotic process involved in development

Organism: Mus musculus
Source: Gene Ontology annotations
Aspect: biological process
Evidence codes: IBA biological aspect of ancestor; IMP mutant phenotype; ISO sequence orthology

Any apoptotic process that is involved in anatomical structure development.

Genes annotated directly (6):
- Chek1 (checkpoint kinase 1): acts upstream of or within, IMP PMID:10859163
- Kcnq1ot1 (KCNQ1 overlapping transcript 1): involved in, IMP (occurs in osteoblast) PMID:32060985
- Kif1b (kinesin family member 1B): involved in, ISO
- Megf10 (multiple EGF-like-domains 10): acts upstream of or within, IMP (occurs in cerebellum) PMID:27170117
- Six3 (sine oculis-related homeobox 3): involved in, IMP PMID:18694563
- Zpr1 (ZPR1 zinc finger): involved in, IMP PMID:15767679

Genes annotated directly: involved in, IBA (4):
- Xkr4 (XK related 4)
- Xkr6 (XK related 6)
- Xkr7 (XK related 7)
- Xkr8 (XK related 8)

Further genes annotated to more specific terms (20):
Nkx2-5, Jag2, Fgf4, Cryaa, Wnt7b, Bax, Ppp2r1b, Notch1, Bak1, Spi1, Cryab, Slit2, Hand2, Slit3, Lrp5, Ccn1, Lef1, Fzd5, Bcl2l11, Scrib

Identifier: GO:1902742
Synonyms: apoptotic cell death involved in anatomical structure development; apoptotic cell death involved in development of an anatomical structure; apoptotic process involved in anatomical structure development; apoptotic process involved in development of an anatomical structure; apoptotic programmed cell death involved in anatomical structure development; apoptotic programmed cell death involved in development of an anatomical structure
Parent terms: is a apoptotic process; part of anatomical structure development
Child terms with annotated genes: apoptotic process involved in morphogenesis (18); apoptotic process involved in luteolysis (2)
